Organism: Homo sapiens
Source: Gene Ontology annotations
Aspect: molecular function
Evidence codes: IDA direct assay; IEA electronic annotation; ISS sequence or structural similarity

Genes annotated directly (5):
- ATP8A2 (ATPase phospholipid transporting 8A2): enables, ISS
- ATP8B1 (ATPase phospholipid transporting 8B1): enables, ISS
- ATP11A (ATPase phospholipid transporting 11A): enables, IDA PMID:25315773; IDA PMID:25947375; IDA PMID:26567335; IEA
- ATP8A1 (ATPase phospholipid transporting 8A1): enables, IDA PMID:31416931; ISS; IEA
- ATP11C (ATPase phospholipid transporting 11C (ATP11C blood group)): enables, IDA PMID:24904167; IDA PMID:25315773; IDA PMID:32493773; IEA

Complexes and other annotated entities (4):
- ATP11A (ATPase phospholipid transporting 11A): enables, IDA PMID:25315773; IDA PMID:25947375; IDA PMID:26567335; IEA
- ATP11C (ATPase phospholipid transporting 11C (ATP11C blood group)): enables, IDA PMID:24904167; IDA PMID:25315773; IDA PMID:32493773; IEA
- ATP8A1 (ATPase phospholipid transporting 8A1): enables, IDA PMID:31416931; ISS; IEA
- ATP8A2 (ATPase phospholipid transporting 8A2): enables, ISS

GO term: phosphatidylserine flippase activity
Catalysis of the movement of phosphatidylserine from the exoplasmic to the cytosolic leaflet of a membrane, using energy from the hydrolysis of ATP.
Identifier: GO:0140346
Synonyms: phosphatidylserine flippase activity (exoplasmic to cytosolic leaflet)
Parent terms: is a aminophospholipid flippase activity; is a glycerophospholipid flippase activity
